Organism: Mus musculus
Source: MSigDB 2026.2.Mm, Mammalian Phenotype Ontology

Members (716):
1700030K09Rik, 2210408I21Rik, 4930447C04Rik, 4930591A17Rik, 4933428G20Rik, A430005L14Rik, Abca2, Abcb4, Abcc10, Abcd3, Abitram, Acbd5, Acox1, Acsl5, Adam17, Adam32, Adamts16, Adgra1, Adgrd1, Adgrf5, Adnp2, Adpgk, Adprs, Afap1l2, Ager,
Agl, Agpat3, Agpat4, Ahcyl1, Ajap1, Ak4, Aktip, Alg13, Alg8, Alpk2, Anapc7, Ank, Ankrd52, Ankrd9, Anks1, Ankub1, Anln, Ano4, Ano5, Ano8, Anxa13, Ap1ar, Ap1g1, Ap4e1, Apcdd1,
Aph1a, Apobec2, Aptx, Aqp1, Arfip1, Arhgap17, Arhgap21, Arhgef16, Arl10, Arl2bp, Arl4d, Arpc1a, Arsj, Aspa, Atp13a3, Atp6v0a1, Atp6v0b, Atp6v1a, Atp8b1, Atp8b2, Atp8b4, Atrn, Atxn7, Atxn7l2, AU040320,
B3galnt2, B3galt2, Bach1, Bach2, Banp, Baz2b, Bbs2, Bbs5, Bbx, Bcap29, Bcl11b, Bcl2l12, Bcorl1, Bgn, Bicral, Bmp2, Bmp5, Bnc1, Bola1, Brd9, Brms1l, Bscl2, Cacna2d1, Cacng3, Camsap3,
Catsperz, Cbarp, Cbr4, Cbx6, Ccdc93, Cd14, Cd300lg, Cdh19, Cdh23, Cdk5rap2, Cdkl2, Ceacam11, Cep19, Cep295, Cep89, Cers5, Ces5a, Cfap300, Cfap61, Cgrrf1, Chd2, Chd7, Chsy1, Ckb, Clcf1,
Clcn7, Cldn12, Cldn18, Clpp, Clptm1l, Clrn2, Clstn1, Cmpk2, Cnep1r1, Cnot3, Cnot4, Cnot7, Cnr2, Cog4, Cog6, Col10a1, Col1a1, Col1a2, Col7a1, Coq2, Coq8b, Cox7a2, Cpap, Cpne7, Cpsf7,
Cpt1c, Cramp1, Csmd3, Csnk1g3, Cspp1, Ctsh, Cwc22, Cxcl1, Cxcr1, Cxxc4, Cxxc5, Cyb561, Cybc1, Cygb, Cyp17a1, Cyp27b1, Cyp2c38, Dap, Dapl1, Dbn1, Ddr2, Ddx10, Ddx41, Defb14, Degs1,
Dennd5b, Dgcr2, Dgki, Dguok, Disp3, Dlg4, Dll1, Dmd, Dmp1, Dmxl2, Dnajb14, Dnase1l2, Dnd1, Dock9, Dop1b, Dpf3, Dpp8, Dscc1, Dsg1b, Duoxa2, Dusp3, Dym, Dytn, Edem1, Edem3,
Eef1b2, Efcab14, Efr3b, Ehf, Eif2s1, Eif4g2, Elmod2, Elovl5, Emc3, Eml3, Emx1, Enam, Enpp1, Entpd6, Eomes, Epb41l1, Erap1, Erp44, Esf1, Esr1, Esrp1, Etv4, Evc2, Exoc3l, F2,
F7, Fads1, Fam120a, Fam20a, Fam20c, Fancl, Far1, Farsa, Fbf1, Fbn2, Fbxo30, Fgf2, Fgf23, Fgr, Fkbp11, Flnb, Fnbp1l, Fndc3a, Fndc9, Foxj3, Foxk2, Frzb, Fshr, Fut4, Fzd3,
G2e3, Gabrg2, Gabrg3, Gas7, Gcgr, Gda, Gh, Ghr, Ghrh, Ghrhr, Gja1, Gmds, Gna14, Gnao1, Gnb1, Gnb2, Gngt2, Gnptab, Gnrh1, Golph3, Gpr15, Gpr65, Gprasp2, Gria1, Grm1,
Grm3, Gsg1l, Gspt2, Gsto1, Gsto2, Gtpbp10, Gys1, H13, H1f4, H1f5, H2bc21, Haao, Hbs1l, Hcst, Hdac6, Hdac8, Hdgfl3, Hectd2, Hectd3, Helq, Herc1, Hgsnat, Hhatl, Hip1, Hkdc1,
Hmx2, Hook3, Hoxa10, Hpca, Hsd17b1, Id1, Ids, Ier5l, Ifitm1, Ighmbp2, Ikzf5, Il10, Il17ra, Il3, Il31ra, Il6st, Impact, Iqsec3, Irs1, Irx3, Itch, Jade2, Kash5, Kat14, Kbtbd7,
Kbtbd8, Kcnc3, Kcnd3, Kcne1, Kdm3a, Kif3b, Kiss1r, Kitl, Kl, Klf10, Klhl42, Klhl9, Krt32, Kti12, Lamc2, Lbr, Lce1f, Lepr, Leprot, Letmd1, Lingo2, Lmcd1, Lmna, Lmod3, Lonp1,
Lpgat1, Lrp2, Lrp5, Lrrk1, Lrrn3, Ltbp1, Ly6a, Lysmd1, Mamld1, Map3k1, Map7d1, Mas1, Mast2, Mbtps2, Mc3r, Mcam, Mcph1, Mcu, Med10, Med23, Megf6, Mei1, Meis1, Mep1a, Mettl24,
Mettl25, Mettl6, Mgme1, Mgrn1, Mif4gd, Miga2, Minar2, Mindy2, Mir129-2, Mlec, Mlx, Mmaa, Mmp2, Mpzl1, Mrap2, Mrpl23, Mrps15, Mrps22, Msl1, Mstn, Mtss1, Mturn, Muc6, Myc, Myh1,
Myh2, Mylk4, Mynn, Myo3b, Myo6, Nacc1, Nadk, Nbea, Nbeal2, Ncald, Ncbp1, Ncoa1, Ndufa8, Negr1, Nek1, Neurod2, Nexmif, Nfil3, Nherf1, Nhlh2, Ninj2, Nisch, Nkpd1, Nnat, Nos1,
Nos1ap, Npepps, Npr3, Nptn, Nr0b1, Nr1d1, Nr1h4, Nr2f6, Nrde2, Nsun2, Nucb1, Nup62, Nwd1, Orc1, Osbpl11, Osbpl3, Osm, Otub1, P3h1, Pak1, Pals2, Pappa, Pcdh10, Pcdh15, Pcgf2,
Pcnx2, Pcsk5, Pcx, Pcyox1l, Pde4dip, Pdxp, Pdyn, Peli3, Penk, Pepd, Pfas, Pfn1, Pgap4, Phactr1, Phex, Phldb1, Pias2, Pigf, Pigz, Pink1, Pitpnm3, Pkp4, Plac9, Plcb4, Plekha1,
Plekhm1, Pmch, Pnck, Poldip3, Polr3a, Popdc1, Postn, Pou2af3, Ppargc1a, Ppm1a, Ppp2r2a, Ppp4r1, Prdm10, Prdm14, Prdm5, Prkab1, Prmt3, Prr16, Prss2, Prx, Psd3, Pter, Ptgr1, Pth1r, Ptp4a1,
Ptpdc1, Ptpn2, Ptpn3, Ptpn6, Ptprd, Pttg1ip, Pum2, Pxk, Pxylp1, Pygm, Pyy, Qrsl1, Rab23, Rab24, Rab28, Rab3ip, Rabl2, Rabl6, Rbbp4, Rbm22, Rbpms2, Rep15, Rer1, Rhobtb3, Rhot2,
Rimklb, Rln3, Rnf10, Rpusd3, Rrbp1, Rspo1, Rtn4, Rttn, Runx2, Runx3, Rusc1, Rwdd1, Rwdd2a, Safb2, Sash1, Satb1, Sbf1, Scaf11, Scarb2, Scube3, Sdc3, Sdhaf3, Sdhc, Secisbp2l, Sema4d,
Sema4f, Septin5, Serinc3, Serpinb2, Setd3, Sgsh, Sh3gl2, Shank2, Shh, Siglec15, Sik1, Slc10a3, Slc12a5, Slc20a2, Slc22a17, Slc24a3, Slc25a21, Slc25a39, Slc37a2, Slc38a10, Slc38a3, Slc3a1, Slc40a1, Slc44a1, Slc48a1,
Slc4a10, Slc9a4, Smc3, Smim8, Smn1, Smoc2, Sms, Snap29, Snap47, Sncb, Snph, Snrpb2, Snx10, Sost, Sostdc1, Sox21, Sparc, Spata22, Spata31, Spidr, Spns2, Sra1, Srcin1, Ssh2, Sst,
Stag3, Stat1, Stau2, Strbp, Stx16, Stxbp5, Stxbp5l, Swt1, Syce1, Syce2, Syn3, Syncrip, Syt1, Taar6, Tacr3, Tafa3, Tardbp, Tbc1d16, Tbl1xr1, Tcf20, Tcf7l2, Tcirg1, Tdrd3, Tenm4, Tex261,
Tex38, Tg, Thbs1, Thra, Thsd7a, Timm50, Timp2, Tle4, Tlk2, Tlr4, Tmco6, Tmeff1, Tmem106b, Tmem108, Tmem125, Tmem127, Tmem132a, Tmem138, Tmem161b, Tmem163, Tmem174, Tmem176a, Tmem248, Tmem42, Tmem64,
Tmod2, Tmub2, Tnfrsf11b, Tnfsf11, Tnks, Tnrc6b, Tns3, Tnxb, Topors, Tox, Tram1, Tram2, Trappc10, Trappc2l, Trappc9, Trh, Trim39, Trim46, Trip13, Tspan13, Twsg1, Txndc11, Txnip, Txnl1, Tyrobp,
Ube2d3, Ube2j1, Ube2j2, Ube3a, Ube3c, Ube4a, Uchl1, Uhrf2, Umod, Unk, Ush1c, Usp15, Usp53, Vangl1, Vdr, Vkorc1l1, Vwce, Wdr37, Wdr45, Wnt10a, Wnt10b, Wnt5b, Wwc2, Xkr4, Ylpm1,
Ythdc2, Zbtb48, Zc3h12c, Zdhhc20, Zfp160, Zfp174, Zfp202, Zfp341, Zfp467, Zfp593, Zfp654, Zfp746, Zfp92, Zhx3, Zmym4, Zscan10

Set: MP_ABNORMAL_BONE_MINERAL_CONTENT
any anomaly in the amount (usually in grams/cm) of bone mineral divided by a bone-scanned area
Exact source: MP:0010122
